# cyclin binding

Organism: Caenorhabditis elegans
Source: Gene Ontology annotations
Aspect: molecular function
Evidence codes: IBA biological aspect of ancestor; IPI physical interaction

Binding to cyclins, proteins whose levels in a cell varies markedly during the cell cycle, rising steadily until mitosis, then falling abruptly to zero. As cyclins reach a threshold level, they are thought to drive cells into G2 phase and thus to mitosis.

Genes annotated directly (3):
- cdk-14 (Protein kinase domain-containing protein): enables, IBA
- Y71H2AM.3 (E3 ubiquitin-protein ligase E3D): enables, IBA
- zyg-11 (Early embryogenesis protein zyg-11): enables, IPI with cyb-1 PMID:27810909

Identifier: GO:0030332
Parent terms: is a protein binding
